positive regulation of cell-cell adhesion mediated by cadherin (GO:2000049)
Mus musculus, miEAA, GO Annotations indirect mature

microRNAs (35):
- mmu-let-7b-5p
- mmu-miR-1192
- mmu-miR-1199-5p
- mmu-miR-139-5p
- mmu-miR-146a-5p
- mmu-miR-148a-3p
- mmu-miR-148b-3p
- mmu-miR-152-3p
- mmu-miR-15a-5p
- mmu-miR-16-5p
- mmu-miR-17-5p
- mmu-miR-1843b-5p
- mmu-miR-190a-5p
- mmu-miR-199a-5p
- mmu-miR-223-3p
- mmu-miR-24-3p
- mmu-miR-26a-5p
- mmu-miR-27a-3p
- mmu-miR-301b-3p
- mmu-miR-3082-5p
- mmu-miR-340-5p
- mmu-miR-3471
- mmu-miR-34b-5p
- mmu-miR-362-5p
- mmu-miR-377-3p
- mmu-miR-466m-3p
- mmu-miR-466o-3p
- mmu-miR-495-3p
- mmu-miR-5124a
- mmu-miR-5135
- mmu-miR-541-5p
- mmu-miR-692
- mmu-miR-759
- mmu-miR-764-3p
- mmu-miR-804
